mmu-miR-291a-3p
Mus musculus, RegNetwork

Targets (831):
4930519G04Rik, 6030458C11Rik, a, A230051N06Rik, Aak1, Abca1, Abca5, Abhd16a, Abhd3, Acat3, Acbd5, Acer3, Adam7, Adam9, Adamts18, Adra2a, Aebp2, Aff4, Afg1l, Agfg2, Ago1, Agps, Agr2, AI987944, Ak2,
Akap6, Aktip, Alkbh5, Alx4, Ambn, Anapc16, Angel2, Ank2, Ankmy2, Ankrd13b, Ankrd13c, Ankrd17, Ankrd33b, Ankrd52, Ano6, Apbb2, App, Arel1, Arhgap24, Arhgef12, Arhgef17, Arhgef18, Arhgef28, Arhgef4, Arid4a,
Arid4b, Arih1, Arl4c, Armcx6, Arnt2, Asap1, Asb13, Asb8, Asf1a, Asf1b, Ash1l, Asxl2, Atad2, Ate1, Atf6b, Atg14, Atg7, Atp11c, Atp2b2, Atp2c1, AW146154, Bahd1, Bambi, BC013529, BC037034,
Bcl11a, Bcl11b, Bcl2l11, Bcl6, Bclaf1, Bcor, Bend5, Bnip2, Braf, Brms1l, Btbd7, Btg1, Btnl2, C1galt1, C2cd2, C87436, Cacnb3, Cacul1, Cadm2, Calm1, Camk2n1, Camta1, Caprin1, Caprin2, Capza1,
Cartpt, Cavin3, Cc2d1a, Ccdc3, Ccdc81, Ccnd1, Ccnd2, Ccng2, Ccnj, Cd200r4, Cdc27, Cdca7, Cdh20, Cdhr3, Cdk19, Cdk2, Cdkal1, Cdkn1a, Celf2, Cfap58, Cfl2, Chmp4c, Chrna7, Cipc, Cirbp,
Clcn4, Clic4, Clip4, Clock, Cmss1, Cnga2, Cnot12, Cnot6l, Col17a1, Coro2b, Cox8c, Cpeb1, Crebrf, Crh, Crk, Crot, Crtc2, Csf1, Csnk1g1, Csrp2, Ctdspl2, Ctsa, Cxadr, Cyb561d1, Cybb,
Cyfip2, Cyria, Dab2ip, Dapk2, Dazap2, Dcaf6, Dcaf7, Dcaf8, Dcp2, Dctn4, Dcun1d1, Ddhd1, Ddias, Ddx5, Dennd5b, Derl2, Det1, Dgke, Dhx40, Diablo, Dkk1, Dlg2, Dlgap1, Dlx6, Dmtf1,
Dnaja2, Dnajc27, Dnmt1, Dock2, Dock4, Dpp3, Dpp8, Dpysl5, Drd1, Dusp2, Dync1li2, Dync2i1, Dyrk2, E2f2, E2f5, E2f7, Ear6, Ect2, Ednrb, Eeig1, Efnb2, Egr2, Egr3, Eif2b5, Eif4b,
Eif4e2, Eif5a2, Eif5b, Elavl2, Elf4, Elk4, Eloa, Elovl6, Eml6, Enkd1, Epc1, Epha2, Epha5, Epha7, Eppin, Erbin, Eri1, Esr1, Etv1, Ezh1, F3, Fam117a, Fam117b, Fam13c, Fam168a,
Fam168b, Fam219b, Fam220a, Fbxl3, Fbxl4, Fbxo10, Fbxo11, Fbxo41, Fcho2, Fgd4, Fgd5, Fgf10, Fgf15, Flt1, Fmo5, Fmr1, Fndc3a, Fndc3b, Foxf2, Foxj2, Foxj3, Foxp1, Frmd4a, Fut4, Fyco1,
Gabpb1, Gda, Gigyf1, Glce, Glod4, Gm13749, Gm9934, Gnal, Gnb5, Golga1, Gpc6, Gpr146, Gpr158, Gpr63, Gpt, Gpx7, Grhl2, Gucy1b1, Hapstr1, Haus6, Hbp1, Hddc3, Hesx1, Hhip, Hic2,
Hif1an, Hip1, Hivep2, Hlf, Hmbox1, Hnrnpa2b1, Hnrnpf, Hnrnph3, Hnrnpul2, Hs2st1, Hsd3b4, Hsd3b5, Hsph1, Hycc2, Icos, Ift88, Igf2bp1, Ikbkb, Ikbkg, Ikzf2, Il22ra2, Il25, Il6ra, Il6st, Ing4,
Inhbb, Ino80, Ino80d, Ip6k1, Iqsec1, Irak2, Irf2, Irf2bp1, Irf2bp2, Irf9, Itch, Itfg1, Itgb4, Itgb8, Itsn1, Itsn2, Izumo1r, Jazf1, Josd1, Jpt1, Jtb, Kat2b, Kat6a, Kbtbd8, Kcna1,
Kcnj10, Kdm1b, Kdm2a, Kdm3a, Kif16b, Kif1b, Kif26b, Kif3b, Klf6, Klhl18, Klhl21, Klhl7, Kmt2a, Kmt2c, Kmt5b, Kpna2, Kremen1, Lama3, Lamp2, Larp4, Lats2, Lbp, Lclat1, Lcorl, Lefty1,
Lefty2, Lhx6, Lhx8, Lhx9, Lif, Lin52, Liph, Lmo3, Lmx1a, Lrit1, Lrp2, Lrp4, Lrp8, Luc7l2, Lypd6, Lzic, Magi3, Mal2, Malsu1, Maml1, Map1b, Map2, Map3k1, Map3k11, Map3k14,
Map3k2, Mapk10, Mapk9, Marchf11, Marchf5, Marchf8, Mast4, Mbd2, Mbnl1, Mbnl2, Mbnl3, Mcl1, Mecp2, Med12l, Med13l, Mef2a, Mef2c, Metap1, Mex3a, Mfap3l, Mfn2, Mga, Mier1, Mier3, Mims1,
Mink1, Miso1, Mknk2, Mkrn1, Mllt6, Mmp23, Mmp24, Mnt, Mpc1, Mrps25, Ms4a4b, Msl1, Mtf1, Mtmr3, Mtmr4, Mturn, Mtus1, Mxd3, Mxi1, Mycn, Mylk, Mynn, Myo10, Myrf, Mysm1,
Myt1l, Naa30, Nanos1, Napepld, Ncoa7, Ndn, Necap1, Nek9, Nelfe, Neo1, Neurod1, Neurod6, Nfat5, Nfatc3, Nfia, Nfib, Nfya, Ngrn, Nhsl3, Nicn1, Nol4, Nol7, Npas3, Nr2c1, Nr2c2,
Nr2e3, Nr2f2, Nrarp, Nrxn1, Nsd3, Nsmce2, Nufip2, Nxph2, Oga, Olfm3, Olig2, Opcml, Ormdl3, Osbp2, Osbpl5, Osbpl8, Osgin2, Ostm1, Otud4, Oxr1, P2rx4, Pabir1, Paf1, Pafah1b1, Pak2,
Pak3, Pak5, Pan3, Pank3, Papola, Pard3, Parp6, Parp8, Pax6, Pbx3, Pcbp3, Pcdha10, Pcdha11, Pcdha12, Pcdha9, Pcdhac1, Pcdhac2, Pcnx1, Pdcd1, Pde3b, Pdgfd, Pdk4, Peak1, Peli3, Pfkp,
Pfn2, Pgbd5, Phactr4, Phf2, Phf6, Phf7, Phlpp2, Phyhipl, Pik3r3, Pip4k2a, Pip4k2c, Pitpnb, Pkia, Plagl2, Plekha3, Plekhm1, Pogk, Polq, Polr3g, Pou6f1, Ppargc1a, Ppp1r3e, Ppp1r9a, Ppp3r1, Ppp6c,
Pramel25, Pramel4, Pramel5, Prdm16, Prdm4, Prdm8, Prdx3, Prr14l, Prr16, Prrg1, Prrx1, Prss44, Psg27, Ptchd1, Ptpn21, Ptpra, Ptprd, Ptprj, Pus3, Pxylp1, Qki, Qtman, Rab11a, Rab11fip1, Rab11fip5,
Rab22a, Rab5a, Rab5if, Rab6a, Rab8b, Rabep1, Rabgap1, Rad21, Rad23b, Ralgds, Rapgefl1, Rasa2, Rasgef1a, Rassf2, Rb1cc1, Rbbp7, Rbbp9, Rbl1, Rbl2, Rbp3, Rbsn, Rc3h2, Reep3, Rell1, Reps2,
Retreg3, Rgl1, Rgma, Rgmb, Rgs7bp, Rhoc, Rhod, Rhov, Rictor, Rlim, Rnase2a, Rnf150, Rnf216, Rnf38, Rnf6, Rock2, Rora, Rorb, Rpa2, Rpia, Rpp30, Rps6ka1, Rps6ka5, Rragd, Rsbn1,
Rsbn1l, Rsf1, Rsrc2, Rtn1, Rtn4, Rubcn, Runx1, Ryr2, Sar1b, Sash1, Sass6, Sbno1, Schip1, Scml2, Scn1a, Scn5a, Scn8a, Scrt2, Sdc1, Sema4c, Sertad2, Set, Setbp1, Sez6l, Sf3b1,
Sh3tc2, Shc4, Sik1, Sipa1l3, Ski, Skida1, Skor1, Slain2, Slc16a12, Slc16a9, Slc20a1, Slc22a23, Slc24a2, Slc25a27, Slc2a1, Slc2a4, Slc40a1, Slc49a4, Slc4a7, Slc6a14, Slc6a9, Slitrk6, Smad2, Smad4, Smad6,
Smarcc2, Smdt1, Smndc1, Snrk, Snw1, Snx12, Snx25, Snx30, Snx5, Snx8, Sos1, Sp3, Spop, Spred2, Srcin1, Srek1, Srsf12, Ss18l1, Ssh3, Ssr1, Ssx2ip, St3gal1, St6galnac3, St8sia2, St8sia3,
Steep1, Stk38, Stk38l, Stxbp5, Sucla2, Suv39h1, Syap1, Syde1, Synj2, Synpr, Taf12, Taf9b, Tal1, Tanc2, Taok1, Taok2, Tapt1, Tardbp, Tbc1d8b, Tbcel, Tcf20, Tcp11, Tcp11l2, Tesk2, Tet2,
Tet3, Tfap4, Tgfbr2, Tgfbrap1, Tiam1, Tiparp, Tle4, Tmem123, Tmem260, Tmem38b, Tmem64, Tmem65, Tmod2, Tmtc1, Tmub2, Tnfaip1, Tnks2, Tnrc6b, Tnrc6c, Tob2, Tollip, Tor1b, Tox, Tox3, Trhde,
Trim2, Trim66, Trir, Trp53inp1, Trp53inp2, Trp63, Trps1, Trpv6, Tshz3, Tslp, Tspan6, Ttc24, Ttc9, Tubgcp5, Tusc2, Twf1, Txnip, Uap1, Ube2b, Ube2j1, Ube2q2, Ube2r2, Ube2w, Ube3a, Ubfd1,
Ubl7, Ublcp1, Ubn2, Ubr3, Ubxn2b, Uchl1, Uevld, Ulk1, Unk, Unkl, Upp2, Usp24, Usp42, Usp46, Vegfa, Vim, Vldlr, Vsx1, Wac, Washc3, Wdr1, Wdr11, Wdr37, Wdr45, Wdr7,
Wee1, Wfs1, Wnt9b, Xrcc4, Xrn1, Yod1, Ypel2, Ythdf3, Ywhaz, Zbtb11, Zbtb18, Zbtb37, Zbtb4, Zbtb41, Zbtb43, Zbtb44, Zbtb47, Zbtb5, Zbtb6, Zbtb7a, Zbtb9, Zc3h6, Zcchc24, Zdhhc17, Zdhhc8,
Zdhhc9, Zfhx4, Zfp148, Zfp174, Zfp217, Zfp362, Zfp367, Zfp385a, Zfp46, Zfp512b, Zfp518a, Zfp608, Zfp661, Zfp68, Zfp697, Zfp704, Zfp800, Zfp827, Zfp91, Zfp957, Zfpm2, Zfta, Zfx, Zfyve26, Zic1,
Zkscan1, Zmpste24, Zmynd11, Znfx1, Znrf3, Zyg11b
